# Natural killer (NK) cells, Tibial articular cartilages

Organism: Homo sapiens
Source: singleCellBase
Tissue: Tibial articular cartilages

Markers, PMID 32616761 (1):
NCAM1

Markers, PMID 32616761 (1):
ZBTB16

Papers: Synovial cell cross-talk with cartilage plays a major role in the pathogenesis of osteoarthritis
